Gene list: RILUZOLE
Species: Homo sapiens
Database: Enrichr library DGIdb Drug Targets 2024
Set type: protein targets of a drug or compound
Resource: https://dgidb.org/

Genes (15):
- CYP1A2 (cytochrome P450 family 1 subfamily A member 2)
- CYP3A4 (cytochrome P450 family 3 subfamily A member 4)
- NPC1 (NPC intracellular cholesterol transporter 1)
- SCN10A (sodium voltage-gated channel alpha subunit 10)
- SCN11A (sodium voltage-gated channel alpha subunit 11)
- SCN1A (sodium voltage-gated channel alpha subunit 1)
- SCN2A (sodium voltage-gated channel alpha subunit 2)
- SCN3A (sodium voltage-gated channel alpha subunit 3)
- SCN4A (sodium voltage-gated channel alpha subunit 4)
- SCN5A (sodium voltage-gated channel alpha subunit 5)
- SCN7A (sodium voltage-gated channel alpha subunit 7)
- SCN8A (sodium voltage-gated channel alpha subunit 8)
- SCN9A (sodium voltage-gated channel alpha subunit 9)
- SLC7A11 (solute carrier family 7 member 11)
- TARDBP (TAR DNA binding protein)
